Organism: Homo sapiens
Source: miEAA, miRTarBase mature

microRNAs (88):
- hsa-let-7a-2-3p
- hsa-let-7c-3p
- hsa-let-7g-3p
- hsa-miR-1-3p
- hsa-miR-1229-3p
- hsa-miR-1260b
- hsa-miR-1268a
- hsa-miR-1268b
- hsa-miR-1275
- hsa-miR-1296-3p
- hsa-miR-15b-3p
- hsa-miR-1910-3p
- hsa-miR-1914-5p
- hsa-miR-2115-5p
- hsa-miR-219b-3p
- hsa-miR-221-3p
- hsa-miR-24-3p
- hsa-miR-2467-3p
- hsa-miR-25-5p
- hsa-miR-298
- hsa-miR-302f
- hsa-miR-3157-5p
- hsa-miR-3175
- hsa-miR-3190-3p
- hsa-miR-328-5p
- hsa-miR-340-3p
- hsa-miR-3714
- hsa-miR-377-5p
- hsa-miR-425-3p
- hsa-miR-4257
- hsa-miR-4447
- hsa-miR-4469
- hsa-miR-4472
- hsa-miR-4484
- hsa-miR-4486
- hsa-miR-4504
- hsa-miR-4525
- hsa-miR-4530
- hsa-miR-4537
- hsa-miR-455-3p
- hsa-miR-4651
- hsa-miR-4655-3p
- hsa-miR-4660
- hsa-miR-4662a-5p
- hsa-miR-4665-5p
- hsa-miR-4676-5p
- hsa-miR-4677-3p
- hsa-miR-4679
- hsa-miR-4684-5p
- hsa-miR-4691-3p
- hsa-miR-4723-5p
- hsa-miR-4730
- hsa-miR-4787-5p
- hsa-miR-4795-5p
- hsa-miR-486-3p
- hsa-miR-493-5p
- hsa-miR-5010-5p
- hsa-miR-542-3p
- hsa-miR-548an
- hsa-miR-5698
- hsa-miR-575
- hsa-miR-585-3p
- hsa-miR-608
- hsa-miR-6086
- hsa-miR-619-3p
- hsa-miR-625-5p
- hsa-miR-646
- hsa-miR-6499-3p
- hsa-miR-6511a-5p
- hsa-miR-6516-5p
- hsa-miR-658
- hsa-miR-6736-3p
- hsa-miR-6752-5p
- hsa-miR-6768-3p
- hsa-miR-6771-3p
- hsa-miR-6803-3p
- hsa-miR-6827-3p
- hsa-miR-6842-5p
- hsa-miR-6858-3p
- hsa-miR-6870-5p
- hsa-miR-6878-5p
- hsa-miR-6885-5p
- hsa-miR-7106-3p
- hsa-miR-7110-5p
- hsa-miR-7111-5p
- hsa-miR-744-5p
- hsa-miR-7851-3p
- hsa-miR-939-3p

microRNA set: PTPRF
